Casuarius bennetti: curated Gene Ontology annotations
Source: UniProt-GOA
Evidence codes: ISS sequence or structural similarity

cytochrome-c oxidase activity (molecular function, GO:0004129)
- MT-CO1 (Cytochrome c oxidase subunit 1): enables, ISS
- MT-CO2 (Cytochrome c oxidase subunit 2): enables, ISS

mitochondrial inner membrane (cellular component, GO:0005743)
- MT-CO1: located in, ISS
- MT-CYB (Cytochrome b): located in, ISS
- MT-CO2: located in, ISS

respiratory chain complex IV (cellular component, GO:0045277)
- MT-CO1: part of, ISS
- MT-CO2: part of, ISS
